Periodic Fever, Menstrual Cycle-Dependent
Homo sapiens, Rat Genome Database disease ontology annotations

Identifier: DOID:9008802
Synonyms: HTR1A-RELATED CONDITION; Luteal-phase-dependent febrile episode; Luteal-phase-dependent periodic fever; Menstrual cycle-dependent febrile episode
Parent terms: is a Female Urogenital Diseases and Pregnancy Complications; is a Fever; is a Hereditary Autoinflammatory Diseases
Evidence codes: IAGP association of genotype and phenotype

Genes annotated directly (1):
- HTR1A (5-hydroxytryptamine receptor 1A): IAGP from OMIM; IAGP from ClinVar PMID:25741868; IAGP from ClinVar PMID:28492532
